# regulation of angiotensin-activated signaling pathway

Organism: Homo sapiens
Source: Gene Ontology annotations
Aspect: biological process
Evidence codes: IMP mutant phenotype; ISS sequence or structural similarity

Any process that modulates the frequency, rate or extent of the angiotensin-activated signaling pathway.

Genes annotated directly (2):
- ROCK1 (Rho associated coiled-coil containing protein kinase 1): involved in, IMP (occurs in fibroblast of cardiac tissue) PMID:28679962
- ROCK2 (Rho associated coiled-coil containing protein kinase 2): involved in, ISS (occurs in fibroblast of cardiac tissue)

Further genes annotated to more specific terms (2):
PPP3CA PRKCA

Identifier: GO:0110061
Parent terms: is a regulation of G protein-coupled receptor signaling pathway
Regulates: regulates angiotensin-activated signaling pathway
Child terms with annotated genes: negative regulation of angiotensin-activated signaling pathway (1); positive regulation of angiotensin-activated signaling pathway (1)
